Organism: Drosophila melanogaster
Source: Gene Ontology annotations
Aspect: biological process
Evidence codes: IEA electronic annotation; IMP mutant phenotype

Genes annotated directly (12):
- ap (apterous): involved in, IMP PMID:15175252
- Bx (Beadex): involved in, IMP PMID:15175252
- Cdk8 (Cyclin-dependent kinase 8): involved in, IMP PMID:17290221
- CycC (Cyclin C): involved in, IMP PMID:17290221
- Delta (delta): involved in, IMP PMID:10357895; IEA
- fng (fringe): involved in, IMP PMID:10357895
- kto (kohtalo): involved in, IMP PMID:17290221
- N (Notch): involved in, IMP PMID:10357895
- Ser (Serrate): involved in, IMP PMID:10357895; IEA
- skd (skuld): involved in, IMP PMID:17290221
- ss (spineless): involved in, IMP PMID:16631729
- tsr (twinstar): involved in, IMP PMID:16571634

Further genes annotated to more specific terms (11):
bowl, drm, dve, dysf, fj, odd, ovo, sob, Su(dx), TfAP-2, tgo

GO term: imaginal disc-derived leg segmentation
Division of an imaginal disc-derived leg into a series of semi-repetitive parts or segments. The Drosophila leg, for example, has nine segments, each separated from the next by a flexible joint.
Identifier: GO:0036011
Parent terms: is a appendage segmentation; part of imaginal disc-derived leg morphogenesis
Child terms with annotated genes: imaginal disc-derived leg joint morphogenesis (12)
